tRNA wobble base modification (GO:0002097)
Saccharomyces cerevisiae, YeastEnrichr library GO Biological Process 2018

Set type: genes annotated to a Gene Ontology biological process

Genes (26):
- TAD2 (tRNA(adenine34) deaminase)
- MTO1 (tRNA modification protein MTO1)
- IKI3 (Elongator subunit IKI3)
- KTI11 (Kti11p)
- NBP35 (Fe-S cluster-binding ATPase)
- ATS1 (Ats1p)
- CIA1 (iron-sulfur cluster assembly protein CIA1)
- SAP190 (Sap190p)
- KRE33 (ribosome biosynthesis protein KRE33)
- SAP185 (Sap185p)
- NCS6 (Ncs6p)
- TRM9 (tRNA (carboxymethyluridine(34)-5-O)-methyltransferase)
- ELP4 (Elongator subunit ELP4)
- KTI12 (Kti12p)
- HRR25 (serine/threonine protein kinase HRR25)
- URM1 (ubiquitin-related modifier URM1)
- NFS1 (cysteine desulfurase)
- ELP3 (Elongator subunit ELP3)
- SIT4 (type 2A-related serine/threonine-protein phosphatase SIT4)
- MSS1 (Mss1p)
- ELP2 (Elongator subunit ELP2)
- TUM1 (thiosulfate sulfurtransferase)
- ISU2 (putative iron-binding protein ISU2)
- ISU1 (iron-binding protein ISU1)
- CFD1 (iron-sulfur cluster assembly protein CFD1)
- ELP6 (Elongator subunit ELP6)
